glomerulonephritis
Rattus norvegicus, Alliance of Genome Resources disease annotations

A nephritis that causes inflammation of the glomeruli located in kidney.

Identifier: DOID:2921
Synonyms: Bright disease
Parent terms: is a nephritis; is a Glomerular Diseases
Child terms with annotated genes: glomerulosclerosis (61); lupus nephritis (39); lipoid nephrosis (6); membranous glomerulonephritis (26); acute proliferative glomerulonephritis (14); IgA glomerulonephritis (58); rapidly progressive glomerulonephritis (14); anti-basement membrane glomerulonephritis (44); mesangial proliferative glomerulonephritis (36)
Evidence codes: IAGP association of genotype and phenotype; IDA direct assay; IEA electronic annotation; IEP expression pattern; IMP mutant phenotype

Associated genes (63):
- Itgb1 (integrin subunit beta 1): marker, IEP PMID:19662603
- Ptafr (platelet-activating factor receptor): implicated, IMP PMID:1668710
- Tnfrsf1b (TNF receptor superfamily member 1B): marker via orthology, IEA based on TNFRSF1B (Hsa)
- Spp1 (secreted phosphoprotein 1): implicated, IMP PMID:20720406
- Tpo (thyroid peroxidase): implicated via orthology, IEA based on TPO (Hsa)
- Adm (adrenomedullin): marker, IEP PMID:16735801; IEP PMID:20431304
- Ptk2b (protein tyrosine kinase 2 beta): marker via orthology, IEA based on PTK2B (Hsa)
- Gas6 (growth arrest specific 6): implicated, IDA PMID:11290560
- Tnfrsf1a (TNF receptor superfamily member 1A): marker via orthology, IEA based on TNFRSF1A (Hsa)
- Gja5 (gap junction protein, alpha 5): marker, IEP PMID:22945766
- Cndp1 (carnosine dipeptidase 1): implicated via orthology, IEA based on CNDP1 (Hsa)
- C6 (complement C6): implicated, IAGP PMID:10807586
- Tf (transferrin): marker via orthology, IEA based on TF (Hsa)
- Agtr2 (angiotensin II receptor, type 2): implicated, IMP PMID:19139720
- Ms4a1 (membrane spanning 4-domains A1): marker, IEP PMID:7538648
- Csf1 (colony stimulating factor 1): marker via orthology, IEA based on CSF1 (Hsa)
- Aif1 (allograft inflammatory factor 1): marker, IEP PMID:17035944
- Fcgr2b (Fc gamma receptor 2B): implicated via orthology, IEA based on FCGR2B (Hsa)
- Anxa5 (annexin A5): marker, IEP PMID:11271515
- Ltc4s (leukotriene C4 synthase): marker, IEP PMID:7827126
- Nppa (natriuretic peptide A): marker via orthology, IEA based on NPPA (Hsa)
- Fn1 (fibronectin 1): marker via orthology, IEA based on FN1 (Hsa)
- Cd59b (CD59b molecule): implicated, IMP PMID:7523753
- Mpo (myeloperoxidase): marker via orthology, IEA based on MPO (Hsa)
- Serpine1 (serpin family E member 1): implicated via orthology, IEA based on SERPINE1 (Hsa)
- Cx3cl1 (C-X3-C motif chemokine ligand 1): marker, IEP PMID:14605272
- Ngf (nerve growth factor): marker via orthology, IEA based on NGF (Hsa)
- Pdgfb (platelet derived growth factor subunit B): implicated, IMP PMID:11316849
- Pdgfd (platelet derived growth factor D): implicated, IMP PMID:21866094
- Col4a3 (collagen type IV alpha 3 chain): implicated, IDA PMID:11158397
- Alox15 (arachidonate 15-lipoxygenase): marker, IEP PMID:7967345
- Vcam1 (vascular cell adhesion molecule 1): marker via orthology, IEA based on VCAM1 (Hsa)
- Bdkrb1 (bradykinin receptor B1): marker via orthology, IEA based on BDKRB1 (Hsa)
- Prf1 (perforin 1): implicated, IMP PMID:17622272
- C1qa (complement C1q A chain): implicated via orthology, IEA based on C1QA (Hsa)
- Cfi (complement factor I): implicated via orthology, IEA based on Cfi (Mmu)
- Ccl7 (C-C motif chemokine ligand 7): implicated, IDA PMID:11157384
- Cx3cr1 (C-X3-C motif chemokine receptor 1): implicated, IMP PMID:10432400 | marker, IEP PMID:14605272
- Smad1 (SMAD family member 1): marker, IEP PMID:15591053
- Mmp3 (matrix metallopeptidase 3): marker via orthology, IEA based on MMP3 (Hsa) | marker, IEP PMID:23224597
- Axl (Axl receptor tyrosine kinase): implicated, IDA PMID:11290560
- Ifng (interferon gamma): marker via orthology, IEA based on IFNG (Hsa)
- Pla2g7 (phospholipase A2 group VII): marker via orthology, IEA based on PLA2G7 (Hsa)
- Gdnf (glial cell derived neurotrophic factor): implicated via orthology, IEA based on GDNF (Hsa)
- Scgb1a1 (secretoglobin family 1A member 1): implicated via orthology, IEA based on SCGB1A1 (Hsa)
- Tbxas1 (thromboxane A synthase 1): implicated, IDA PMID:10560941
- C3 (complement C3): implicated, IDA PMID:11950907
- Ccl1 (C-C motif chemokine ligand 1): marker, IEP PMID:11157384
- Cd163 (CD163 molecule): marker via orthology, IEA based on CD163 (Hsa)
- Itgb3 (integrin subunit beta 3): marker, IEP PMID:8083378 | marker via orthology, IEA based on ITGB3 (Hsa)
- Fbn1 (fibrillin 1): marker, IEP PMID:16395273; IEP PMID:16282705
- Vegfa (vascular endothelial growth factor A): implicated via orthology, IEA based on VEGFA (Hsa)
- Klkb1 (kallikrein B1): marker via orthology, IEA based on KLKB1 (Hsa)
- Itga3 (integrin subunit alpha 3): marker, IEP PMID:19662603
- Ace (angiotensin I converting enzyme): implicated, IMP PMID:19164508
- Mthfr (methylenetetrahydrofolate reductase): implicated via orthology, IEA based on MTHFR (Hsa)
- Il1rn (interleukin 1 receptor antagonist): implicated via orthology, IEA based on IL1RN (Hsa)
- Alox5ap (arachidonate 5-lipoxygenase activating protein): marker, IEP PMID:14733414
- F2 (coagulation factor II, thrombin): implicated via orthology, IEA based on F2 (Hsa)
- Ltbp1 (latent transforming growth factor beta binding protein 1): marker, IEP PMID:16282705
- Ep300 (EP300 lysine acetyltransferase): marker via orthology, IEA based on EP300 (Hsa)
- Fos (Fos proto-oncogene, AP-1 transcription factor subunit): marker, IEP PMID:11880336; IEP PMID:31821871
- Agt (angiotensinogen): marker, IEP PMID:15888567

Further genes annotated to more specific terms (188):
A2m, Abca1, Ackr1, Acsm3, Actn1, Actn2, Actn3, Actn4, Actr3, Add1, Add2, Ager, Agtr1a, Agtr1b, Angpt2, Anln, Anlnl1, Apoc3, Apoe, Apol2, Apol7al1, Apol7bl1, Apol9a, Bax, Bcl2,
C7, Casp9, Ccl12, Ccl17, Ccl2, Ccl20, Ccl22, Ccl3, Ccl4, Ccl5, Ccn2, Ccr5, Ccr6, Cd14, Cd2ap, Cd40, Cd40lg, Cd80, Cdk2, Cdkn1a, Cdkn1b, Cfb, Cfh, Chga, Clu,
Cmas, Col1a1, Crb2, Crp, Csf1r, Ctla4, Cxcl12, Cxcr1, Cxcr2, Dgke, Dusp1, Edn1, Egf, F5, Fabp1, Fas, Fcar, Fcgr2a, Fcgr2al1, Fcgr3a, Fgfr1, Gadd45g, Havcr1, Havcr1l1, Havcr1l2,
Hbegf, Hr, Hspb1, Igf1r, Il10, Il13, Il17a, Il18, Il1a, Il1b, Il4, Inf2, Itga4, Itga8, Itgam, Jund, Lcn2, Lgals1, Lipc, LOC120093819, Lpl, Lrp2, Lrpap1, Magi2, Map3k5,
Mapk14, Mapk8, Mbl2, Mif, Mir125a, Mir20a, Mme, Mmp1, Mmp12, Mmp14, Mmp2, Mmp9, Mtor, Mtr, Muc20, Myo1e, Myo9a, Myoc, Nos2, Nphs1, Nphs2, Npnt, Nqo1, Nr3c1, Nr4a1,
Otub1, Otub1l1, Pax2, Pdcd1, Pde5a, Pf4, Pfn1, Pias1, Plaur, Plce1, Plekha7, Pparg, Ppp3ca, Ppp3cb, Ptger2, Ptger3, Ptgs1, Ptpru, Rap1gap, Rapgef1, Rgs2, Rhoa, Rnls, RT1-B, RT1-Ba,
RT1-Bb, RT1-Db1, RT1-Db2, RT1-Hb-ps1, Sele, Sell, Selp, Serpinb7, Shc1, Shh, Slit2, Snrpe, Snrpel1, Snrpepl2, Sox18, Sparc, Spry2, Srgap1, Stat4, Stat6, Syk, Tgfbr2, Timd2, Tlr1, Tlr9,
Tmem63c, Tnf, Tnfaip2, Tnfrsf11b, Tnfsf13b, Tnfsf14, Trim8, Trpc6, Tslp, Vldlr, Vwf, Was, Xcl1
